# metyrapone

Organism: Homo sapiens
Source: DSigDB
Evidence: approved drug, ChEMBL activity

Targets (1):
- CYP3A4 (cytochrome P450 family 3 subfamily A member 4): Potency 1258.9 nM; AC50 1258.93 nM
